chr13 114244505 114273908
Homo sapiens, miEAA, miRBase Cluster precursor

microRNAs (2):
hsa-mir-548ar, hsa-mir-4502
